Organism: Macaca mulatta
Source: Gene Ontology annotations
Aspect: biological process
Evidence codes: IEA electronic annotation

Genes annotated directly (2):
- A0A5F7ZFW5: involved in, IEA
- DUT (deoxyuridine triphosphatase): involved in, IEA

Further genes annotated to more specific terms (9):
- CDADC1 (cytidine and dCMP deaminase domain containing 1)
- TYMS (thymidylate synthetase)
- RRM1 (ribonucleotide reductase catalytic subunit M1)
- SHMT1 (serine hydroxymethyltransferase 1)
- CMPK2 (cytidine/uridine monophosphate kinase 2)
- TK1 (thymidine kinase 1)
- DTYMK (deoxythymidylate kinase)
- DCTD (dCMP deaminase)
- A0A5F7ZE21

GO term: pyrimidine deoxyribonucleotide biosynthetic process
The chemical reactions and pathways resulting in the formation of a pyrimidine deoxyribonucleotide, a compound consisting of nucleoside (a pyrimidine base linked to a deoxyribose sugar) esterified with a phosphate group at either the 3' or 5'-hydroxyl group of the sugar.
Identifier: GO:0009221
Synonyms: pyrimidine deoxyribonucleotide anabolism; pyrimidine deoxyribonucleotide biosynthesis; pyrimidine deoxyribonucleotide formation; pyrimidine deoxyribonucleotide synthesis
Parent terms: is a pyrimidine nucleotide biosynthetic process; is a pyrimidine deoxyribonucleotide metabolic process; is a 2'-deoxyribonucleotide biosynthetic process
Child terms with annotated genes: dUMP biosynthetic process (4); dUDP biosynthetic process (2); dUTP biosynthetic process (1); dTMP biosynthetic process (5); dTDP biosynthetic process (2); dTTP biosynthetic process (3); pyrimidine deoxyribonucleotide salvage (1)
